hydronephrosis
Homo sapiens, Harmonizome dataset GeneRIF Biological Term Annotations

Set type: biological term
Association: gene-biological term associations from literature-supported statements describing functions of genes
Measurement: association by literature curation

Genes (7):
CCL2, DLG1, EGF, HIF1A, MMP9, TGFB1, TIMP1
